PFOCR Pathway Figure Associations 2024
Organism: Homo sapiens
Source: Harmonizome
Sets of genes/proteins extracted from pathway figures in research publications using optical character recognition, updated for 2024

## PMC10970955__F1
Systematic engineering for the de novo biosynthesis of genistein and glycosylated derivatives (Pathway Figure Optical Character Recognition, )
Genes: ACD, FAS, PGM1, PGM2

## PMC2984239__F5
Merged network pathway analysis of proteins involved in cellular assembly and organization, cellular compromise, and protein folding that were identified in cytoplasmic fraction (Pathway Figure Optical Character Recognition, )
Genes: HNF4A, PHB2, RAB18, TRMT1, TRMT112, WNT10A

## PMC1481658__F11
Enhanced PIP3 signaling in POMC neurons causes KATP channel activation and leads to diet-sensitive obesity (Pathway Figure Optical Character Recognition, )
Genes: POMC, PTEN, STAT3

## PMC3185489__F4
The effects of HCV on steatosis development (Pathway Figure Optical Character Recognition, )
Genes: APOB, FAS, PPARA, SCD

## PMC2808051__F1
Summary of the insulin/IGF signaling pathway, using the terminology for mammalian systems (Pathway Figure Optical Character Recognition, )
Genes: ATM, BAX, MTOR, OGT, PDK1, PTEN

## PMC3166203__F12
Upstream kinases and redox-sensitive phosphatases in NFKB activation (Pathway Figure Optical Character Recognition, )
Genes: PDK1, PI3, PTEN, TNF

## PMC2697824__F3
Improving gemcitabine-mediated radiosensitization using molecularly targeted therapy: A review (Pathway Figure Optical Character Recognition, )
Genes: ATM, ATR, CDC25A, EGFR, RAD51

## PMC1383660__F5
Intracellular signalling pathways activated by leptin (Pathway Figure Optical Character Recognition, )
Genes: EGR1, GRB2, PI3

## PMC11011407__F4
Clinical Relevance of the EPH/Ephrin Signaling Pathway in Pediatric Solid and Hematologic Malignancies (Pathway Figure Optical Character Recognition, )
Genes: CAV1, EPHA2, EPHA7

## PMC128926__F2
Activation of the NFKB pathway by IL-1 (Pathway Figure Optical Character Recognition, )
Genes: BCL3, IL1R1, IRAK2, MYD88, TRAF6

## PMC2849843__F2
Schematic presentation of Akt-mTOR signaling (Pathway Figure Optical Character Recognition, )
Genes: MTOR, PDK1, RHEB, RICTOR, TSC1, TSC2

## PMC3235896__F2
Transdifferentiation of bone-marrow-derived mesenchymal stem cells (MSCs) into the multiple skin component cells (Pathway Figure Optical Character Recognition, )
Genes: CCR7, HMGB1, PDGFRA

## PMC2235216__F1
Arsenic-induced acquired androgen independence (Pathway Figure Optical Character Recognition, )
Genes: AR, ELK1, FOS, JUN

## PMC11006482__F9
Antagomir of miR-31-5p modulates macrophage polarization via the AMPK/SIRT1/NLRP3 signaling pathway to protect against DSS-induced colitis in mice (Pathway Figure Optical Character Recognition, )
Genes: HADHB, NLRP3, SIRT1, TNF

## PMC2417189__F8
Inhibition of neurogenesis and axis duplication by mkrn2 via PI3K/Akt signaling pathway (Pathway Figure Optical Character Recognition, )
Genes: CTNNB1, GSK3B, MKRN2

## PMC10542959__F3
FOXM1 is involved in regulation of diabetes-related inflammatory responses (Pathway Figure Optical Character Recognition, )
Genes: CX3CL1, FOXM1, IFNG, MTOR, SMAD3, TNF

## PMC2639747__F2
Smad3 in TGFB-mediated proapoptotic transcriptional responses (Pathway Figure Optical Character Recognition, )
Genes: BCL2, GADD45B, MTOR

## PMC150988__F1
JAK-STAT signaling and the generation of Th1 and Th2 cells (Pathway Figure Optical Character Recognition, )
Genes: JAK1, STAT4, STAT6

## PMC10216084__F8
TRPV4 and TRPM8 signalling pathways relevant to the present study (Pathway Figure Optical Character Recognition, )
Genes: C6, TRPC3, TRPC6, TRPM8, TRPV4

## PMC10907749__F2
Antagonizing the host immune response by T. gondii (Pathway Figure Optical Character Recognition, )
Genes: JAK2, SOCS1, SOCS3, STAT1, STAT3

## PMC11275360__F3
Function and Mechanism of Long Noncoding RNAs in Adipogenic Differentiation (Pathway Figure Optical Character Recognition, )
Genes: APC, CTNNB1, DVL3

## PMC2860379__F2
Genes affecting dystroglycan glycosylation associated with congenital muscular dystrophy (Pathway Figure Optical Character Recognition, )
Genes: FKRP, POMGNT1, POMT1, POMT2

## PMC11064393__F1
CGAS-STING signaling pathway (Pathway Figure Optical Character Recognition, )
Genes: CGAS, IRF3, TBK1

## PMC10838060__F4
Other media for activating STING (Pathway Figure Optical Character Recognition, )
Genes: CGAS, IFI16, IRF3, PRKDC, TBK1, TRAF6

## PMC1905373__F7
Mechanism of complement-dependent haemolysis via the lectin pathway: role of the complement regulatory proteins (Pathway Figure Optical Character Recognition, )
Genes: C1S, C2, C3

## PMC11012607__F4
Understanding the Impact of Polyunsaturated Fatty Acids on Age-Related Macular Degeneration: A Review (Pathway Figure Optical Character Recognition, )
Genes: ELOVL1, ELOVL2, ELOVL3, ELOVL5, ICAM1, TNF

## PMC10439834__F1
IL-17 signaling pathway: transduction and amplification (Pathway Figure Optical Character Recognition, )
Genes: EBP, TRAF2, TRAF4, TRAF5

## PMC11332896__F2
Signaling pathways involved in muscle atrophy during cachexia (Pathway Figure Optical Character Recognition, )
Genes: IGF1, IGF1R, IL6, MTOR, SMAD2, SMAD3

## PMC2682038__F8
An integrated model for the function of TopBP1 in the normal cell cycle and in cancer cells (Pathway Figure Optical Character Recognition, )
Genes: ATR, E2F1, TOPBP1

## PMC138838__F1
Signaling through mammalian and Drosophila Toll-family receptors (TLRs) (Pathway Figure Optical Character Recognition, )
Genes: CD14, LBP, MYD88, TLR4

